calcitonin gene-related peptide binding
Canis lupus familiaris, Gene Ontology annotations

Binding to calcitonin gene-related peptide (CGRP).

Identifier: GO:1990407
Synonyms: calcitonin-gene-related peptide binding; calcitonin-gene-related polypeptide binding; CGRP polypeptide binding
Parent terms: is a calcitonin family binding
Aspect: molecular function
Evidence codes: IEA electronic annotation

Genes annotated directly (1):
- RAMP1 (receptor activity modifying protein 1): enables, IEA
